Organism: Xenopus tropicalis
Source: Gene Ontology annotations
Aspect: biological process
Evidence codes: IBA biological aspect of ancestor

Genes annotated directly (2):
- cd36 (CD36 molecule (CD36 blood group)): involved in, IBA
- cd36l (CD36 molecule (thrombospondin receptor)-like): involved in, IBA

GO term: low-density lipoprotein particle clearance
The process in which a low-density lipoprotein particle is removed from the blood via receptor-mediated endocytosis and its constituent parts degraded.
Identifier: GO:0034383
Synonyms: LDL clearance
Parent terms: is a plasma lipoprotein particle clearance
